GO term: cysteine-type aminopeptidase activity
Species: Candida albicans SC5314
Database: Gene Ontology annotations
Description: Catalysis of the hydrolysis of a single N-terminal amino acid residue from a polypeptide chain by a mechanism in which the sulfhydryl group of a cysteine residue at the active center acts as a nucleophile.
Identifier: GO:0070005
Parent terms: is a aminopeptidase activity; is a cysteine-type exopeptidase activity
Aspect: molecular function
Evidence codes: IEA electronic annotation

Genes annotated directly (1):
- LAP3 (bleomycin hydrolase): enables, IEA
